microRNA set: GUCY1A2
Species: Homo sapiens
Database: miEAA, miRTarBase mature

microRNAs (11):
hsa-miR-1288-5p hsa-miR-145-3p hsa-miR-330-3p hsa-miR-335-5p hsa-miR-3614-5p hsa-miR-3619-3p hsa-miR-3917 hsa-miR-625-3p hsa-miR-6500-3p hsa-miR-6512-5p hsa-miR-7705
